Organism: Mus musculus
Source: Alliance of Genome Resources curated wild-type expression
Aspect: anatomical structure

Genes expressed here (264):
- 0610005C13Rik: (TS28, RNA in situ); (TS25, RNA in situ)
- Aadac: (TS26, RNA in situ); (TS28, RNA in situ)
- Aadat: (TS26, RNA in situ); (TS28, RNA in situ)
- Acaa2: (TS26, RNA in situ); (TS28, RNA in situ)
- Acadm: (TS26, RNA in situ); (TS28, RNA in situ)
- Acat2: (TS26, RNA in situ)
- Ace: (TS28, RNA in situ)
- Ace2 (angiotensin converting enzyme 2): (TS26, RNA in situ)
- Acox1: (TS28, RNA in situ)
- Acox2: (TS28, RNA in situ)
- Acsl1: (TS28, RNA in situ)
- Adamts16: (TS26, RNA in situ)
- Adgra3 (adhesion G protein-coupled receptor A3): (TS26, RNA in situ)
- Adh1: (TS28, RNA in situ)
- Adk: (TS26, RNA in situ)
- Afm: (TS28, RNA in situ); (TS26, RNA in situ)
- Afp: (TS26, RNA in situ)
- Akr1c6: (TS26, RNA in situ); (TS28, RNA in situ)
- Aktip: (TS26, RNA in situ)
- Aldh1a2: (TS26, RNA in situ)
- Aldh1l1: (TS28, RNA in situ)
- Aldh4a1: (TS28, RNA in situ); (TS26, RNA in situ)
- Aldh7a1: (TS28, RNA in situ); (TS26, RNA in situ)
- Aldh9a1 (aldehyde dehydrogenase 9, subfamily A1): (TS28, RNA in situ); (TS26, RNA in situ)
- Aldoa: (TS26, RNA in situ); (TS28, RNA in situ)
- Aldob: (TS28, RNA in situ); (TS26, RNA in situ)
- Anpep: (TS26, RNA in situ); (TS28, RNA in situ)
- Anxa13: (TS26, RNA in situ)
- Ap1m2: (TS26, RNA in situ); (TS28, RNA in situ)
- Apom: (TS28, RNA in situ)
- App: (TS26, RNA in situ)
- Aqp1: (TS28, RNA in situ)
- Aqp11: (TS26, RNA in situ); (TS28, RNA in situ)
- Arfgap2 (ARF GTPase activating protein 2): (TS27, RNA in situ)
- Arhgap24: (TS26, RNA in situ); (TS28, RNA in situ)
- Ass1: (TS28, RNA in situ)
- Atp1b1: (TS26, RNA in situ); (TS28, RNA in situ)
- Atp6v1e1: (TS28, RNA in situ); (TS26, RNA in situ)
- Azgp1: (TS28, RNA in situ)
- Bdh2: (TS28, RNA in situ)
- Bop1: (TS27, RNA in situ)
- Bsnd: (TS28, RNA in situ); (TS26, RNA in situ)
- C130073F10Rik: (TS28, RNA in situ)
- C1qbp: (TS28, RNA in situ)
- C1qtnf3: (TS28, RNA in situ)
- Ca2: (TS28, RNA in situ)
- Ca4: (TS28, RNA in situ); (TS26, RNA in situ)
- Calm2: (TS28, RNA in situ)
- Casr: (TS28, RNA in situ); (TS26, RNA in situ)
- Ccdc198: (TS26, RNA in situ)
- Ccnd1: (TS28, RNA in situ)
- Cdh1: (TS26, RNA in situ)
- Cdh6: (TS26, RNA in situ)
- Cdk4: (TS28, RNA in situ); (TS26, RNA in situ)
- Cgref1: (TS28, RNA in situ)
- Cited2: (TS27, RNA in situ)
- Clcn5: (TS26, RNA in situ)
- Clcnka: (TS28, RNA in situ); (TS26, RNA in situ)
- Clcnkb: (TS26, RNA in situ); (TS28, RNA in situ)
- Cldn1: (TS26, RNA in situ)
- Cldn10: (TS28, RNA in situ); (TS26, RNA in situ)
- Cldn19: (TS26, RNA in situ)
- Cldn2: (TS26, RNA in situ)
- Cldn8 (claudin 8): (TS28, RNA in situ)
- Clrn3: (TS26, RNA in situ); (TS28, RNA in situ)
- Coxfa4 (cytochrome c oxidase associated subunit FA4): (TS26, RNA in situ); (TS28, RNA in situ)
- Cpt1a: (TS26, RNA in situ)
- Cryl1: (TS28, RNA in situ)
- Ctnna1 (catenin alpha 1): (TS28, RNA in situ)
- Ctnnb1: (TS28, RNA in situ)
- Ctnnd1: (TS26, RNA in situ)
- Cxcl12: (TS26, RNA in situ)
- Cycs: (TS28, RNA in situ); (TS26, RNA in situ)
- Cyp2j6: (TS28, RNA in situ)
- Cyp4a12a: (TS28, RNA in situ)
- Cyp4a12b: (TS28, RNA in situ)
- Cyp7b1: (TS28, RNA in situ)
- Dab2: (TS28, RNA in situ); (TS26, RNA in situ)
- Dcdc2a: (TS26, RNA in situ)
- Dld (dihydrolipoamide dehydrogenase): (TS26, RNA in situ); (TS28, RNA in situ)
- Dll1: (TS27, RNA in situ); (TS28, RNA in situ)
- Dlst: (TS26, RNA in situ); (TS28, RNA in situ)
- Dnajc22: (TS28, RNA in situ)
- Eci2: (TS28, RNA in situ)
- Enpp2: (TS28, RNA in situ); (TS26, RNA in situ)
- Entpd5: (TS28, RNA in situ)
- Eps8: (TS28, RNA in situ); (TS26, RNA in situ)
- Eps8l2: (TS26, RNA in situ)
- Extl3: (TS26, RNA in situ)
- Ezr: (TS26, RNA in situ); (TS28, RNA in situ)
- Fabp3: (TS28, RNA in situ); (TS26, RNA in situ)
- Fbp1: (TS28, RNA in situ)
- Fggy: (TS26, RNA in situ); (TS28, RNA in situ)
- Fhl1: (TS27, RNA in situ)
- Fhod1: (TS28, RNA in situ)
- Fmo2: (TS28, RNA in situ)
- Folr1: (TS26, RNA in situ); (TS28, RNA in situ)
- Foxi1: (TS28, RNA in situ)
- Fstl1 (follistatin-like 1): (TS28, RNA in situ) PMID:20861081; (TS28, immunohistochemistry) PMID:20861081
- Fxyd2: (TS26, RNA in situ); (TS28, RNA in situ)
- Gad1: (TS28, RNA in situ)
- Gclc: (TS28, RNA in situ)
- Gcnt1: (TS28, RNA in situ); (TS26, RNA in situ)
- Gcsh: (TS26, RNA in situ)
- Gk: (TS28, RNA in situ)
- Glud1: (TS26, RNA in situ)
- Glul: (TS28, RNA in situ); (TS26, RNA in situ)
- Gm2a: (TS28, RNA in situ)
- Got2: (TS26, RNA in situ)
- Gpi1: (TS28, RNA in situ); (TS26, RNA in situ)
- Gprc5a (G protein-coupled receptor, family C, group 5, member A): (TS26, RNA in situ)
- Gprc5c: (TS26, RNA in situ)
- Gpx6: (TS26, RNA in situ); (TS28, RNA in situ)
- Gsr: (TS26, RNA in situ)
- Gss: (TS28, RNA in situ); (TS26, RNA in situ)
- Gsta1: (TS27, RNA in situ); (TS28, RNA in situ)
- Gsta4: (TS26, RNA in situ)
- Gstm2: (TS28, RNA in situ)
- Hhex: (TS28, RNA in situ)
- Hipk2 (homeodomain interacting protein kinase 2): (TS26, RNA in situ)
- Hmga1: (TS26, RNA in situ)
- Hmga1b: (TS26, RNA in situ)
- Hmgb1: (TS27, RNA in situ)
- Hmgb2: (TS27, RNA in situ)
- Hoxa13: (TS26, RNA in situ); (TS28, RNA in situ)
- Hoxb6: (TS27, RNA in situ)
- Hsd3b5: (TS28, RNA in situ); (TS26, RNA in situ)
- Id4 (inhibitor of DNA binding 4): (TS27, RNA in situ)
- Idh1: (TS26, RNA in situ)
- Idh3a: (TS26, RNA in situ)
- Igsf5: (TS26, RNA in situ)
- Kank1: (TS26, RNA in situ); (TS28, RNA in situ)
- Kcnj1: (TS26, RNA in situ); (TS28, RNA in situ)
- Kcnj15: (TS26, RNA in situ); (TS28, RNA in situ)
- Kcnj16: (TS26, RNA in situ)
- Kcnk1: (TS28, RNA in situ); (TS26, RNA in situ)
- Klhdc8a: (TS28, RNA in situ)
- Klhl21: (TS27, RNA in situ)
- Krt7: (TS26, RNA in situ)
- Krt8: (TS26, RNA in situ)
- Lama1: (TS26, RNA in situ)
- Lamb1: (TS26, RNA in situ)
- Lamc1: (TS26, RNA in situ)
- Ldha: (TS28, RNA in situ); (TS26, RNA in situ)
- Lig1: (TS26, RNA in situ); (TS28, RNA in situ)
- Lrp2: (TS28, RNA in situ); (TS26, RNA in situ)
- Ly6a: (TS26, RNA in situ); (TS28, RNA in situ)
- Lyplal1: (TS28, RNA in situ)
- Mal: (TS28, RNA in situ)
- Mdh1: (TS26, RNA in situ); (TS28, RNA in situ)
- Me3 (malic enzyme 3, NADP(+)-dependent, mitochondrial): (TS28, RNA in situ)
- Mecom: (TS26, RNA in situ)
- Mif: (TS26, RNA in situ)
- Mlxipl: (TS28, RNA in situ)
- Mt1: (TS28, RNA in situ); (TS26, RNA in situ)
- Mtcl1: (TS28, RNA in situ)
- Ncoa3: (TS27, RNA in situ)
- Ndel1: (TS28, RNA in situ)
- Negr1: (TS28, RNA in situ); (TS26, RNA in situ)
- Nr1h4: (TS28, RNA in situ)
- Nr3c2: (TS27, RNA in situ)
- Nudt19: (TS26, RNA in situ); (TS28, RNA in situ)
- Pamr1 (peptidase domain containing associated with muscle regeneration 1): (TS26, RNA in situ)
- Pax8: (TS28, RNA in situ)
- Pdha1: (TS26, RNA in situ); (TS28, RNA in situ)
- Pepd: (TS28, RNA in situ)
- Pja1: (TS27, RNA in situ)
- Pla2g2f: (TS28, RNA in situ)
- Plagl2: (TS27, RNA in situ)
- Plau: (TS26, RNA in situ); (TS28, RNA in situ)
- Por: (TS26, RNA in situ); (TS28, RNA in situ)
- Pou3f3: (TS27, RNA in situ)
- Ppm1l: (TS26, RNA in situ)
- Prdx1: (TS26, RNA in situ); (TS28, RNA in situ)
- Prnp: (TS28, RNA in situ)
- Prss8: (TS28, RNA in situ); (TS26, RNA in situ)
- Pter: (TS26, RNA in situ); (TS28, RNA in situ)
- Rbm47: (TS26, RNA in situ); (TS28, RNA in situ)
- Rcc1: (TS26, RNA in situ); (TS28, RNA in situ)
- Rela: (TS27, RNA in situ)
- Retreg1 (reticulophagy regulator 1): (TS26, RNA in situ)
- Rnf146: (TS27, RNA in situ)
- Rorc: (TS27, RNA in situ)
- Sdhd: (TS26, RNA in situ)
- Serpina1c: (TS26, RNA in situ); (TS28, RNA in situ)
- Sim1: (TS26, RNA in situ)
- Slc12a1: (TS28, RNA in situ); (TS26, RNA in situ)
- Slc12a8: (TS28, RNA in situ)
- Slc14a2 (solute carrier family 14 (urea transporter), member 2): (TS28, RNA in situ)
- Slc16a10: (TS28, RNA in situ)
- Slc16a12: (TS26, RNA in situ)
- Slc16a7: (TS28, RNA in situ); (TS26, RNA in situ)
- Slc17a3: (TS28, RNA in situ)
- Slc18a1 (solute carrier family 18 (vesicular monoamine), member 1): (TS28, RNA in situ)
- Slc19a1 (solute carrier family 19 (folate transporter), member 1): (TS28, RNA in situ); (TS26, RNA in situ)
- Slc22a12: (TS28, RNA in situ); (TS26, RNA in situ)
- Slc22a13: (TS26, RNA in situ); (TS28, RNA in situ)
- Slc22a19: (TS26, RNA in situ); (TS28, RNA in situ)
- Slc22a2: (TS28, RNA in situ)
- Slc25a3 (solute carrier family 25 (mitochondrial carrier, phosphate carrier), member 3): (TS28, RNA in situ); (TS26, RNA in situ)
- Slc25a30: (TS28, RNA in situ); (TS26, RNA in situ)
- Slc25a5: (TS28, RNA in situ); (TS26, RNA in situ)
- Slc27a2: (TS28, RNA in situ); (TS26, RNA in situ)
- Slc33a1: (TS26, RNA in situ); (TS28, RNA in situ)
- Slc35a3: (TS26, RNA in situ); (TS28, RNA in situ)
- Slc39a8: (TS26, RNA in situ)
- Slc3a1: (TS26, RNA in situ); (TS28, RNA in situ)
- Slc43a2 (solute carrier family 43, member 2): (TS26, RNA in situ)
- Slc47a1: (TS28, RNA in situ); (TS26, RNA in situ)
- Slc4a11: (TS26, RNA in situ); (TS28, RNA in situ)
- Slc4a4: (TS26, RNA in situ)
- Slc5a1: (TS26, RNA in situ); (TS28, RNA in situ)
- Slc5a3: (TS28, RNA in situ); (TS26, RNA in situ)
- Slc60a2a (solute carrier family 60 member 2A): (TS28, RNA in situ)
- Slc67a1: (TS28, RNA in situ)
- Slc6a13: (TS26, RNA in situ)
- Slc6a15: (TS26, RNA in situ); (TS28, RNA in situ)
- Slc6a18: (TS28, RNA in situ); (TS26, RNA in situ)
- Slc6a19: (TS28, RNA in situ)
- Slc6a20b: (TS28, RNA in situ)
- Slc7a13: (TS28, RNA in situ); (TS26, RNA in situ)
- Slc7a9: (TS26, RNA in situ); (TS28, RNA in situ)
- Slc8a1: (TS28, RNA in situ)
- Slc9a3: (TS28, RNA in situ); (TS26, RNA in situ)
- Slc9a8: (TS28, RNA in situ)
- Slco1a1: (TS28, RNA in situ)
- Slco1a6: (TS26, RNA in situ); (TS28, RNA in situ)
- Slco4c1: (TS28, RNA in situ)
- Smarca5: (TS27, RNA in situ)
- Snrpa1: (TS26, RNA in situ); (TS28, RNA in situ)
- Sord: (TS28, RNA in situ)
- Sorl1: (TS26, RNA in situ); (TS28, RNA in situ)
- Sort1: (TS26, RNA in situ)
- Sostdc1: (TS26, RNA in situ)
- Sox4: (TS27, RNA in situ)
- Steap2: (TS26, RNA in situ)
- Syne4: (TS26, RNA in situ)
- Tacc3: (TS27, RNA in situ)
- Tead2: (TS27, RNA in situ)
- Tfdp1 (transcription factor Dp 1): (TS27, RNA in situ)
- Timm8b: (TS27, RNA in situ)
- Tinag: (TS26, RNA in situ); (TS28, RNA in situ)
- Tmem176a: (TS28, RNA in situ); (TS26, RNA in situ)
- Tnnc1 (troponin C, cardiac/slow skeletal): (TS28, RNA in situ); (TS26, RNA in situ)
- Tpi1: (TS26, RNA in situ); (TS28, RNA in situ)
- Trim44: (TS27, RNA in situ)
- Trmt10c: (TS26, RNA in situ); (TS28, RNA in situ)
- Trp53: (TS27, RNA in situ)
- Ttr: (TS28, RNA in situ)
- Ube4b: (TS28, RNA in situ); (TS26, RNA in situ)
- Ugt1a10: (TS26, RNA in situ)
- Ugt1a2: (TS26, RNA in situ); (TS28, RNA in situ)
- Ugt1a6b: (TS28, RNA in situ); (TS26, RNA in situ)
- Ugt2b34: (TS26, RNA in situ); (TS28, RNA in situ)
- Ugt2b37: (TS28, RNA in situ)
- Uqcrc1: (TS26, RNA in situ); (TS28, RNA in situ)
- Uqcrh: (TS28, RNA in situ)
- Vil1: (TS28, RNA in situ); (TS26, RNA in situ)
- Vill: (TS28, RNA in situ)
- Wnk4: (TS28, RNA in situ); (TS26, RNA in situ)
- Wnt11: (TS27, RNA in situ)
- Wscd1 (WSC domain containing 1): (TS26, RNA in situ)
- Zbtb7a: (TS27, RNA in situ)
- Zfp7: (TS26, RNA in situ); (TS28, RNA in situ)

Further genes annotated to more specific terms (29):
- Aggf1 (angiogenic factor with G patch and FHA domains 1)
- Preb (prolactin regulatory element binding)
- Rsf1 (remodeling and spacing factor 1)
- Spp1 (secreted phosphoprotein 1)
- Foxj2 (forkhead box J2)
- Zfp91 (zinc finger protein 91)
- Prdx5 (peroxiredoxin 5)
- Stxbp2 (syntaxin binding protein 2)
- Arnt2 (aryl hydrocarbon receptor nuclear translocator 2)
- Tfap2b (transcription factor AP-2 beta)
- Sap18 (Sin3A-associated polypeptide 18)
- Trim2 (tripartite motif-containing 2)
- Slc2a5 (solute carrier family 2 (facilitated glucose transporter), member 5)
- Lef1 (lymphoid enhancer binding factor 1)
- Tfe3 (transcription factor E3)
- Esrrg (estrogen-related receptor gamma)
- Slc13a1 (solute carrier family 13 (sodium/sulfate symporters), member 1)
- Umod (uromodulin)
- Glyctk (glycerate kinase)
- Anapc11 (anaphase promoting complex subunit 11)
- Ing4 (inhibitor of growth family, member 4)
- Rnf43 (ring finger protein 43)
- Angpt2 (angiopoietin 2)
- Neurod4 (neurogenic differentiation 4)
- Slc22a8 (solute carrier family 22 (organic anion transporter), member 8)
- Hnf1b (HNF1 homeobox B)
- Pole3 (polymerase (DNA directed), epsilon 3 (p17 subunit))
- Slc13a3 (solute carrier family 13 (sodium-dependent dicarboxylate transporter), member 3)
- Hes5 (hes family bHLH transcription factor 5)

Structure: loop of Henle, outer medullary portion
Identifier: EMAPA:28322
Parent terms: part of loop of Henle; part of outer renal medulla
Child terms with annotated genes: thin descending limb of outer medulla (25); thin ascending limb of outer medulla (24); premacula segment of distal straight tubule of outer medulla (23); proximal straight tubule, outer medullary portion (127)
